GO term: alignment of 3' and 5' splice sites of mRNA
Species: Candida albicans SC5314
Database: Gene Ontology annotations
Description: Recognition of both the 5' and 3'-splice sites and positioning them in the correct alignment with respect to each other so that the second catalytic step of nuclear mRNA splicing can occur.
Identifier: GO:0034403
Synonyms: alignment of 3' and 5' splice sites of nuclear mRNA
Parent terms: is a mRNA 3'-splice site recognition; is a mRNA 5'-splice site recognition; part of generation of catalytic spliceosome for second transesterification step
Aspect: biological process
Evidence codes: ISO sequence orthology

Genes annotated directly (1):
- CR_00500C_A: acts upstream of or within, ISO PMID:17956975
